Organism: Homo sapiens
Source: miEAA, NPInter mature

microRNAs (2):
- hsa-miR-106b-3p
- hsa-miR-615-3p

microRNA set: PFDN6
